GAD Gene-Disease Associations
Organism: Homo sapiens
Source: Harmonizome
Gene-disease associations curated from genetic association studies

## colitis, ulcerative; hyperhomocysteinemia; thrombophilia
disease cluster belonging to disease group immune (Genetic Association Database)
Genes: F5, MTHFR

## chronic renal failure; focal segmental glomsclerosis; glomerulosclerosis, focal segmental; kidney failure, chronic; lipoid nephrosis; nephrosis, lipoid
disease cluster belonging to disease group unknown (Genetic Association Database)
Genes: ACE

## cholesterol; lipids
disease cluster belonging to disease group metabolic (Genetic Association Database)
Genes: APOA4, APOC3

## optic atrophy and moderate deafness
disease cluster belonging to disease group vision (Genetic Association Database)
Genes: OPA1

## anemia; malaria, falciparum; parasitemia
disease cluster belonging to disease group hematological (Genetic Association Database)
Genes: IL1B

## micrencephaly ; microcephaly
disease cluster belonging to disease group developmental (Genetic Association Database)
Genes: ASPM, CDK5RAP2, CPAP, MCPH1

## bladder cancer, urinary
disease cluster belonging to disease group cancer (Genetic Association Database)
Genes: CCND1

## breast neoplasms; carcinoma, ductal, breast; fibrosis; invasive ductal breast carcinoma; mammary neoplasms; radiation injuries
disease cluster belonging to disease group cancer (Genetic Association Database)
Genes: TGFB1

## hearing loss, bilateral; hearing loss, sensorineural
disease cluster belonging to disease group other (Genetic Association Database)
Genes: MT-CO1, GJB2, GJB5, NR4A2

## heart-hand syndrome, holt-oram syndrome
disease cluster belonging to disease group cardiovascular (Genetic Association Database)
Genes: TBX5

## adenocarcinoma; barrett esophagus; carcinoma, squamous cell; cell transformation, neoplastic; esophageal neoplasms; oesophageal neoplasm; squamous cell carcinoma
disease cluster belonging to disease group cancer (Genetic Association Database)
Genes: CHEK2, TP53

## adenocarcinoma; esophageal neoplasms; neoplasm recurrence, local; neovascularization, pathologic; oesophageal neoplasm
disease cluster belonging to disease group cancer (Genetic Association Database)
Genes: EGF

## thrombin acthrombin activatable fibrinolysis; inhibitor level
disease cluster belonging to disease group hematological (Genetic Association Database)
Genes: TAF1

## thromboembolism, venous; protein c
disease cluster belonging to disease group cardiovascular (Genetic Association Database)
Genes: F5, F8, PROC, PROCR

## fractures, bone; fractures, closed; humeral fractures
disease cluster belonging to disease group unknown (Genetic Association Database)
Genes: TLR4

## bone necrosis; osteonecrosis
disease cluster belonging to disease group metabolic (Genetic Association Database)
Genes: CYP3A4, F2, F5, MTHFR, NCOA2, NR3C1

## fetal growth retardation; pre-eclampsia
disease cluster belonging to disease group unknown (Genetic Association Database)
Genes: F2, F5, SOD3

## chromosome aberrations; chromosome abnormality; leiomyoma; radiation injuries; uterine neoplasms
disease cluster belonging to disease group cancer (Genetic Association Database)
Genes: COMT, HFE

## arthritis, rheumatoid; fractures, bone
disease cluster belonging to disease group immune (Genetic Association Database)
Genes: LRP5

## cholesterol; cholesterol, ldl; carotid atherosclerosis
disease cluster belonging to disease group metabolic (Genetic Association Database)
Genes: CLU

## furunculosis; staphylococcal infections
disease cluster belonging to disease group infection (Genetic Association Database)
Genes: CFH, CRP, IL4, TNF

## coronary occlusion; diabetes mellitus, type 2;
disease cluster belonging to disease group cardiovascular (Genetic Association Database)
Genes: MMP3, TIMP4

## cardiovascular diseases; hearing loss, sensorineural; hearing loss, sudden; thrombosis
disease cluster belonging to disease group cardiovascular (Genetic Association Database)
Genes: F2, F5

## adenocarcinoma; colorectal neoplasms, hereditary nonpolyposis; microsatellite instability
disease cluster belonging to disease group cancer (Genetic Association Database)
Genes: MLH1, MSH2

## iron metabolism disorders; iron overload
disease cluster belonging to disease group metabolic (Genetic Association Database)
Genes: HFE

## non-alcoholic fatty liver disease
A term referring to fatty replacement of the hepatic parenchyma which is not related to alcohol use. (Experimental Factor Ontology, EFO_0003095)
Genes: PNPLA3

## alzheimer disease; alzheimer's disease; cerebral amyloid angiopathy; cerebral infarction; vascular diseases
disease cluster belonging to disease group neurological (Genetic Association Database)
Genes: APOE

## congenital heart defects; digeorge syndrome; heart defects, congenital; pharyngeal pouch; syndrome
disease cluster belonging to disease group developmental (Genetic Association Database)
Genes: VEGFA

## cyp2c19 activity; cyp2d6 activitiy
disease cluster belonging to disease group metabolic (Genetic Association Database)
Genes: CYP2C19, CYP2D6

## hodgkin disease; lymphoma, non-hodgkin; lymphoma, non-hodgkin's
disease cluster belonging to disease group cancer (Genetic Association Database)
Genes: IL10

